DLL1 (Homo sapiens): relations recorded in MSigDB transcription factor motif sets

DLL1 has its expression controlled by CEBPA; FOXO1; FOXO3; FOXO4; IRF1; JUN; LEF1 [PMID 25420914]; MEIS1; MSX1; MTF1; MYOD1; NFE2L1; NHLH1; PAX2; PAX3; PDX1; REPIN1; SRF; SRY; STAT1; TCF3.